# P35226 (part 5 of 11)

Organism: Homo sapiens
Source: GTRD 20.06
Method: at least one ChIP-seq meta-cluster of the factor in the promoter, -1000 to +100 bp from the transcription start site

Bound genes, continued:
ENSG00000249071, ENSG00000248926, ENSG00000258595, SPHK1, LOC101929408, LDLR, USP19, MPIG6B, AC090607.5, MT-TH, PSD, MIR1538, ZNF219, GPRASP1, NDUFV2, HEXB, EMG1, ENSG00000251593, FAR2, RHEB, ENSG00000203414, GLTP, AC006369.2, AC114271.1, ENSG00000283627,
ENSG00000259799, KDM4A, FAM9A, GET1P1, RPL34P8, MIR4642, MFAP3, RN7SKP216, STEAP3-AS1, G2E3P1, ENSG00000259157, GLO1, OR7E8P, SYNCRIP, KBTBD6-DT, AC009095.1, MIR5698, POMGNT1, RN7SKP226, NBR1, IWS1, CDK2, ENSG00000255642, ZNF626, ABHD12B,
SPINT3, LINC00886, GAS6, LAMTOR5-AS1, SMG1P7, CASP9, ADAMTS9-AS1, ENSG00000187695, ALOX15, RN7SL814P, TPM1, TRMT2A, FIGNL1, IRF8, CPD, TUFT1, ARSJ, ENSG00000231243, OTUD6B-AS1, AK4, RNU6-1261P, PPARGC1B, ENSG00000260899, AC009163.6, NAP1L1P1,
CSRP1-AS1, HOOK2, PANO1, RPL6P3, LBX1-AS1, ENSG00000219298, MRM1, ENSG00000243939, AL355497.2, AC023983.1, ENSG00000257355, Z85994.1, PTPRK, PSMG4, CLTC, ST8SIA6, LINC03133, ENSG00000243295, AC027779.1, CLIP3, KIF3B, FAM187B, NDUFB11, AC006967.3, GIPR,
ZKSCAN1, ENSG00000213830, ENSG00000271230, RN7SL457P, PLCG1-AS1, NDUFB1, C11orf24, AC012506.3, ENSG00000258809, AC098934.4, SOX14, LHX9, F2R, ANKAR, SNX5, PAQR9-AS1, ARMC12, ENSG00000261732, GNG12-AS1, SLC48A1, AC005225.2, ENSG00000258956, RANBP3, IGSF3, AC015917.2,
CLU, PSMC6, MOB3A, ZFAND6, LINC02644, MVB12A, PPP2CA, CEACAMP1, AC012254.1, ENSG00000238279, ATP6AP1, ENSG00000270111, AP002840.1, ENSA, AL591895.1, ZCCHC10, HAPLN1, AGO2, CNOT9, LYSET, ACSS1, ENSG00000159216, CARNS1, MCOLN1, ZNF7,
RNU7-14P, AL365295.1, AC079070.1, ENSG00000266953, TAFAZZIN, ENSG00000276067, ABHD12, ENSG00000227946, RBM23, AL158801.3, AC015726.1, NFRKB, THSD4, GALR1, FAM9C, KC877392.1, AC091180.3, ENSG00000260519, FAM219A, SERPINB8P1, AC074257.1, CSMD1, HPD, ARPIN-AP3S2, ABHD17C,
PREPL, MIR4754, MSC-AS1, COPG1, AC069185.1, ENSG00000280187, TTC22, LIPA, DNAAF2, AP005329.3, RPL27P12, TNFSF15, ENSG00000236504, WFDC21P, RGCC, ZNF814, ENSG00000245330, SCHLAP1, ENSG00000249017, TAGLN, MYO1D, LINC00114, MIR6830, AL390774.2, IFFO2,
SPECC1L, RN7SL51P, ENSG00000272135, MKRN2, AC105275.2, ENSG00000259053, MPPED2, CDC25A, KITLG, TMEM8B, SDC3, SEPHS1P6, RNU6-751P, METTL2A, ETV5-AS1, ACYP1, LINC01704, ENSG00000261145, ZNF793-AS1, KRT222, RPL39P28, ENSG00000279859, ENSG00000176007, CDC42EP4, LOC392787,
C18orf32, IFNAR1, AC040977.1, PCAT19, ENSG00000257477, CCDC182, PABIR1, TMEM109-DT, ENSG00000267005, POC5, ALG10B, RRP8, GON7, LOC124902324, HCG9, AC007950.2, EVI2A, XRRA1, RN7SL239P, RPS14P10, ZNF543, SMG8, AC004943.3, ENSG00000223873, ENSG00000273084,
AL031775.1, HSPA14, ZSCAN5B, MIR4786, TYMP, CEACAM22P, MMP10, AC074327.1, TBC1D21, RASGEF1B, TTPAL, DRAM2, LINC03143, ESRRG, ENSG00000274541, EMP3, ENSG00000257078, KCNN2, RNFT2, ENSG00000230409, RABL6, ENSG00000237980, NR1H3, FRAS1, ENSG00000259304,
LOC100422399, RNF138P2, LOC101929372, NPDC1, AHI1-DT, ADGRF3, AC069213.1, SLX9, AL645941.1, ENSG00000180581, ENSG00000278330, LINC01549, ZNF280D, PPP1R16A, RPL14P1, TMEM101, ENSG00000271412, ENSG00000235486, RAB3GAP1, ZNF587, TAF15, RAB6C, IGHV3-21, ENSG00000224337, ZNF511-PRAP1,
ENSG00000263345, EEIG1, WTAP, LINC01582, TIGD2, ENSG00000257129, FAM240B, JPH1, ENTPD3-AS1, INTS6L, ENSG00000224680, LINC01623, ENSG00000249359, VSNL1, LOXL1-AS1, ENSG00000236325, STX2, C1QL4, ITGB1, ENSG00000230477, ENSG00000188280, TRPM6, SLC12A9-AS1, FGFR3P3, QRICH2,
H2AC15, SH2D3C, ENSG00000274256, BRAFP1, ZCWPW2, GLE1, RNU6-696P, ENSG00000218459, ADGRF4, TRAJ49, ENSG00000270754, DCDC2B, ENSG00000276087, TRIT1, ENSG00000236244, ABCB6, RN7SL837P, FASTK, NLRP11, CRYZL2P, TMEM109, ZNF850, CHRNA7, AL391869.1, PDE6D,
ENSG00000279140, ENSG00000258963, GTPBP4, AC010551.1, NTRK3-AS1, CROCCP1, AC006213.2, MIR6737, RAC1P9, AL109659.1, MYADML2, ENSG00000205794, ENSG00000213089, ZKSCAN5, SERTAD1, ENSG00000228522, RPL5P23, PRAC2, ENSG00000279161, COQ5, MCF2L2, AC012313.7, RASSF3, AP001412.1, LOC105369306,
AC004837.3, ASNSD1, TRAM2, ENSG00000246596, USP27X, POLL, ENSG00000237555, FIRRM, DPM1, SERPIND1, ENSG00000224629, HLA-F-AS1, ATP8A1, RGS1, ENSG00000236476, IGLV3-21, CDRT4, EPS15L1, AC009053.2, SAMM50, ENSG00000242073, ALKBH8, S100A12, ENSG00000248861, TSPAN4,
SLC9A1, KDM8, PCYOX1, LOC105374769, TRIM5, RNA5SP46, LGMN, MTFR2, RND3, BID, PKIB, CDC40, PGRMC2, INO80C, USP6NL-AS1, ENSG00000184012, BACE1-AS, ENSG00000228624, TRIM16, AL596247.1, RASA1, ENSG00000250909, ENSG00000256861, SPSB3, HBP1,
POPDC1-AS1, ENSG00000232668, RPS17P10, SAXO4, ENSG00000280338, HMGN1P32, DSCC1, AC073263.2, RPS15AP24, ENSG00000250979, RASD2, SSC4D, RPL37AP2, MED11, LINC02175, AC093152.1, AC018558.1, ZNF181, RNU7-42P, ROR1-AS1, TMEM41A, P3H1, U91328.2, ENSG00000229345, AGK-DT,
RPL37P20, BLOC1S3, RN7SL150P, EIF4A1, IGFLR1, PTPN4, ENSG00000236818, KTN1, FIBP, LCN8, AP3S1, MEAK7, AL136360.2, POLR3E, DAP3, RNF24, INHA, MYO1B, KRT87P, AL136309.4, LRRC77P, ST6GALNAC2, RAD54B, ANKRD13C-DT, AL132655.3,
ENSG00000237317, DOCK11, RNU6-7, S100A7, ENSG00000267561, ENSG00000253869, ENSG00000250332, ENSG00000266009, SSNA1, CNPPD1, RNASEH1, TMEM120A, RSBN1L, TMEM200A, MIR6715B, DNMBP, AC099541.1, AC022558.3, ZBED5-AS1, SATB2, RNU6-726P, CIRBP-AS1, YJU2, AC084876.1, LACTB2-AS1,
LINC03025, DYRK1A, KANSL1, ENSG00000225053, ENSG00000253415, MIMS1, ENSG00000269514, GBA1LP, CDC16, DRC4, CCKAR, MNT, LYAR, ENSG00000225720, ABCA9-AS1, PSMD12, AP003117.2, CCDC73, SLC25A29, RNA5SP372, LINC-PINT, DEFB1, MAGOH, ANKRD31, ENSG00000242552,
MAL, ZMYND15, ENSG00000258578, KANK4, SNORA70, LRRC69, MTFR1, RN7SL801P, D21S2088E, ENSG00000228044, AC091163.1, LRRC37B, FAM194C, ENSG00000255541, OR7A19P, IFT81, KIAA1191, ABCC4, VSX1, SF3B5, TMEM235, AC020611.2, PAPOLG, LOC101929566, ENSG00000228782,
TDRD12, LOC124900295, ENSG00000262519, ENSG00000224887, RN7SKP157, MTDH, ENSG00000258503, SEC22B, ARL8A, VPS13B-DT, MAN2A2, ENSG00000228292, AC008567.2, ENSG00000280067, ENSG00000227062, ARHGEF2-AS2, RYR2, ENSG00000270578, LOC124902079, TRBV6-5, FLII, LINC00853, IHH, AC006449.1, NAPEPLD,
MRPL49, U62631.1, RNVU1-34, PRKD3, RBAK, F5, CMTM2, ENSG00000258674, LINC03065, DLG4, ANKRD11, SEMA3C, ENSG00000200312, ENSG00000226004, ANAPC13, CTBP2P4, MOV10, AC087623.3, CREB3, WRAP53, ENSG00000259521, ENSG00000258677, ENSG00000238042, NPTX1, ENSG00000258467,
THG1L, OLFML2B, PLAU, ERAP1, ERBB2, CGN, ENSG00000259241, RN7SL244P, BTNL8, ENSG00000270929, GOLGA8A, TEF, HLA-DOA, AC074044.1, ASB1, ENSG00000256982, TRBV27, GLIS3-AS1, AC046195.2, SLC27A2, ENSG00000205488, CTNNAL1, SUGCT, AC005538.1, IMMT,
NPSR1-AS1, CCDC152, GML, ENSG00000235797, STX8, SPATS2L, DNAJC11, ENSG00000179277, ENSG00000158169, ENSG00000254555, ENSG00000237426, IL1R2, VPS53, TMED2, RPS10P9, ENSG00000223475, IBTK, ENSG00000267760, CYS1, ZNF320, ENSG00000260806, PWWP3A, AP4M1, ARHGAP24, HPS1,
NSD3, AP003059.2, CHMP6, CACNB4, PDIA3, PEDS1-UBE2V1, PDCD2, LIX1L-AS1, SLC27A4, AL390866.1, ENSG00000227002, MAT2B, ENSG00000251635, RPS6P16, ALDH6A1, MEMO1, AP005482.2, TARS2, CBLN3, LOC124902940, AP4E1, POU2AF3, ENSG00000228585, ENSG00000261423, FBF1,
LINC01970, ENSG00000270839, RNU7-169P, DRC11, AC009107.1, ENSG00000248222, ENSG00000223714, ENSG00000259854, ENSG00000224027, MRPS27, ENSG00000260664, ABCC13, USP30, DNAL4, ALMS1, FZD5, NOVA1, ENSG00000263809, ADNP-AS1, UBE2Q2P9, GTF2IP15, DACH2, ADGB-DT, PDGFRB, ALDH16A1,
ENSG00000253567, ELOVL7, ENSG00000236533, KDM6A, ENSG00000267280, SLC39A6, AF230666.1, ENSG00000232675, RNU2-32P, LINC00528, SEC63, ENSG00000280319, AL358876.2, NME2, ENSG00000276486, SUCLG2, ENSG00000233211, CFAP53, CRADD, TMCC1, FYN, AC010319.5, COG5, RPL3, FAM174B,
CCPG1, CLEC4M, GRIP1, CHP1, PSMB7, ENSG00000250115, AKR1A1, FBXO32, AL162151.1, ENSG00000277881, IGF2R, POLR2I, ARHGEF12, CNOT1, SNORD12C, PSPHP1, NKG7, ENSG00000270598, NOD1, AC011939.3, CIDEC, ENSG00000232909, ASTILCS, AC104984.3, CNTNAP4,
DERA, ARHGEF39, AC074131.1, GAS2L3, WDR97, AP002893.1, ENSG00000229325, ENSG00000261831, ENSG00000223825, ENSG00000265257, SERINC4, HBS1L, ENSG00000225940, ENSG00000270275, KCNS3, CEP164, RN7SL636P, FAM151B-DT, C5orf34, GLOD4, STX17, CACNA1H, MAST3, ASAP1, KC6,
SCAMP1, ENSG00000281548, ENSG00000230161, LINC01143, TBC1D10A, SEMA3E, LOC102467226, IDH2, ENSG00000257230, ENSG00000230813, ANKHD1-EIF4EBP3, STARD5, ARHGAP10, ATP2B2, SYT16, SLC51A, MAP4K2, RFWD3, RNU4-15P, FAM86KP, LINC00996, AC114760.2, BLNK, RFX2, AC078883.2,
CCT3, ENSG00000262031, ENSG00000217408, ENSG00000255182, SPMAP1, NREP, ENSG00000214578, RNU6-828P, RAB3IP, BAG6, ERG, AC103740.2, RPL21P76, CT70, LGALS3, TNC, ITGB3BP, FXYD3, CCNB1IP1, ENSG00000229694, MIR616, ENSG00000280022, GIT2, SYSRN, FLRT3,
DLGAP5, RAB8A, EFTUD2, GPR179, KRT42P, THBS2, GLG1, AC091133.1, MTTP, LINC01465, LOC124902567, BCRP3, NNMT, USP33, YRDCP1, STEAP2-AS1, LANCL2, CRYAB, LOC100419447, INSIG1, LAMP1, DDX50, AL021707.4, DIP2B, LOC124900375,
ENSG00000257582, ENSG00000257611, AC011455.1, P4HA2-AS1, IZUMO2, AC004801.3, EGFLAM, TEN1, ENSG00000182912, HK3, MYC, NIP7, PPP3R1, KRTAP6-2, CCNJL, MIR190B, ETV5, PLPPR2, ENSG00000231920, INSL3, SNHG18, IL18BP, GGCTP1, DUTP6, AC093010.2,
LGR5, HRC, DNAL1, CIBAR1-DT, MGAM, SPARC, GLDC, IGLV3-6, AC092139.1, SLC1A3, SERPINB8, AC004449.1, MIR3120, SNRNP48, CCNY, BPNT1, GBX1, RN7SL39P, UTP14A, ENSG00000205534, FAM20B, BCAP29, KCP, RNU6-950P, AC009487.1,
DOCK6, LOC112268176, ATF6, CUL5, EIF3L, ENSG00000199831, RPL17P33, MC1R, ZNF573, GTF2IRD1, ENSG00000213212, MIR6740, ROBO3, RN7SL416P, RN7SL213P, COL18A1-AS2, ENSG00000203321, HACL2, SLC33A1, ATP13A3, ENSG00000258658, TMEM138, PRELID3BP4, ENSG00000265342, RPL34,
MAPK6, EPIST, MACROD1, ENSG00000271137, CCDC13-AS1, ABHD6, RNA5SP481, SNX1, PICSAR, TMC5-AS1, KCNAB2, ZNF714, KLHL2, KRT223P, ENSG00000181135, TMC5, MON1B, MYOCD, ENSG00000283057, ENSG00000270702, FHOD1, TXNDC12, PRRT1B, LARP7P4, ENSG00000260159,
FCRL5, UBR1, ZDHHC11B, RN7SL811P, LINC01016, RN7SL618P, ENSG00000277500, ZNF37BP, TTC27, ENSG00000269321, CTSB, DNAAF10, CDC34, ENSG00000223419, AC008622.2, AC233702.7, ANXA3, KCNT2, MIR210HG, REPIN1-AS1, ENSG00000250458, ENSG00000213409, BAIAP2L1, EXOC2, PEX1,
ENSG00000231302, ENSG00000254879, ENSG00000258010, SNF8, FBXO43, GCKR, TAF13P2, AL589765.6, RNU4-50P, ENSG00000222024, ENSG00000259720, ALDH1A3-AS1, ENSG00000279806, H2BC17, ENSG00000258728, ARHGAP33, TUBA3FP, LILRB2, ENSG00000259413, RPL7P12, ZNF77, ENSG00000253799, AC079949.2, MYH16, KNL1,
TUT1, CCDC169, ENSG00000279746, TRIM65, LOC100652758, KLF14, HCG15, DNASE1L3, CELF4, RNU1-136P, SRD5A3, AC022405.1, PDCD10, SLC25A52, ENSG00000259788, ETNK1, COPS4, LINC02192, C8orf33, ARHGAP40, SLC41A1, ARL2BPP5, PTCHD1, LYPD6B, LAMTOR2,
ALOX5AP, PPIL2, SIRT5, C2orf92, ATP8B3, TNFRSF8, RNU6-1215P, ENSG00000223559, YIPF5, ENSG00000270136, DUSP8, RIOX2, LINC02403, AC018680.1, TNFRSF11A, MRPL55, RNU6-1051P, HNRNPA1P19, COL14A1, SPRY2, PIK3AP1, AC002558.2, RPS18P1, AC243585.2, CLEC16A,
AL157392.3, ENSG00000280211, RNU6-638P, AC090617.2, ENSG00000267360, UBE2Z, TRPM4, MAP7D1, AP001172.2, PDE11A, LACC1, RNU6-1164P, TMIGD3, MT4, TMED9, QRSL1P3, FADS1, PITX1, RNU6-106P, ENSG00000251366, MIR4488, MIR184, APOM, NUP37, ENSG00000236473,
ENSG00000264659, SNTB1, LINC02691, MIR138-1, ENSG00000249947, COL23A1, SLC6A15, LOC105371574, FECH, SNRPN, HNRNPM, GNAS, SPC24, AC011497.1, TTC17, RPL13AP3, AC022431.1, CCND2-AS1, MVB12B, CIDEA, AL162171.1, SNORA71E, H2BC5, RPL26P3, TSPAN3,
RNU6-240P, ENSG00000259848, AC092800.1, ENSG00000267599, ENSG00000229840, MAPT, GTSF1, PALMD, ENSG00000267741, MARCHF9, ENSG00000266256, NUDT3, ANKRD26, NR2F1-AS1, MTCL2, ZNF555, AL513321.2, LOC105370802, MRPL3, ENSG00000226068, MIDN, RTEL1-TNFRSF6B, PPP1R9B, ENSG00000261220, H3P11,
HSPA2, TRAPPC5, E4F1, AL139424.1, LOC105369911, ENSG00000228683, AL138478.1, RNVU1-23, UFD1-AS1, R3HCC1, PON2, AL354892.1, RPL23AP15, ERCC8, AC018557.1, RPL19P11, CALU, OSER1, IPO5, AC012508.2, ENSG00000230339, RRP7A, ZBTB41, WDR74, LINC02982,
ENSG00000241907, LINC02912, KXD1, ENSG00000243686, MIR8079, AC040169.3, VPS16, DHX36, ENSG00000225173, NIFKP4, ENSG00000278451, FOXA2, RADX, PMS2P1, AL356441.1, KHDC1, ST13P12, PPIAP88, ENSG00000254027, RN7SKP172, SERPINA3, ENSG00000235785, SYS1, DHRS9, COL8A1,
ENSG00000270699, ATG14, MIR340, OBSL1, AC121320.1, PPP1R35, AZGP1P2, ZDHHC6, SIRT4, AC123595.2, MTDHP4, ACLY, P2RY11, PPFIA4, TRIM51, TCF7L1-IT1, SNORA2C, SAFB2, MTNAP1, ENSG00000234758, ENSG00000250393, FANCL, DCT, PNCK, ENSG00000233073,
SNORD114-9, DHX9, SIRT2, LINC02711, RNU6-141P, MIR5696, ZNF557, TASOR2, RARG, ACAN, FRG1FP, MIR1271, FNDC3B, KCNH7, KCNH1, UBAC2, DDIT4-AS1, SREK1, FERRY3, RPS29, ENSG00000249494, RPS3A, LIPM, ENSG00000226301, AC024681.2,
TFAP2E, ENSG00000244573, ENSG00000226142, SQLE, PCDHB1-AS1, SLC38A10, FBXW5, TMEM183AP1, RNU4-32P, NAB2, OPN4, MAPKAP1, ZNF641, UBE2G1, RAMAC, NDUFS6P1, RPL5P18, ADGRB2, RNF5, AC022447.3, ZDHHC14, WNT5A, GPS1, ZNF385C, CLUH,
RIIAD1, GNL3, NDUFB9, CLIC4, LINC02561, KRT37, CD81-AS1, CLSPN, LTBR, SUPT3H, BLVRA, RNA5SP486, ZBTB48, S100Z, TMEM234, DUSP11, AC104623.1, LGI3, POLQ, AC116447.1, ME3, SIK2, FAF1, CCR5, ATG16L1,
DDX46, FAM181A, ENSG00000278778, AC018685.2, RPL31P30, SPRYD7, LINC00869, FSIP2, CCDC184, ENSG00000232728, ENSG00000243385, ENSG00000144455, LIPE, IVNS1ABP, STK38L, ENSG00000249876, CIRSR, DNAH2, ENSG00000245662, AC108868.1, ENSG00000249881, TPD52, ESAM, ENSG00000261427, WTIP,
KLHL6, LOC102724434, AL121845.4, C1orf94, ENSG00000271013, LOC100887080, SLMAP, PI4KA, SLC22A4, LBHD1, ENSG00000282885, RNU6-500P, ASCL3, ENSG00000258982, DMGDH, NMU, ENSG00000225259, IREB2, LOC124902537, ENSG00000261431, KNDC1, ENSG00000250409, ENSG00000275198, AC026770.1, ENSG00000220734,
NDUFA8, IFI6, KLC1, ENSG00000177770, ENSG00000269243, ZEB1-AS1, RNA5SP396, ENSG00000255339, RRAGD, LOC339298, STARD4, RIDA, TPCN2, PLPP3, TMEM44, IMMTP1, TSR3, ENSG00000235032, GRAMD1A, EHBP1-AS1, MIR4634, AP005136.3, COX10-DT, SDF4, ENSG00000256708,
XRCC4, ENSG00000233792, ENSG00000234115, LASP1, NUDCD2, HMGB3P4, FGF20, GRHL3, OFD1, DOK1, IL17B, XPNPEP3, ZNF419, ENSG00000279953, FEZF2, ADARB2-AS1, ENSG00000262691, ZHX2, ENSG00000262880, ZMYND12, RPS26, AC093072.1, SLC25A39P2, SLC25A10, ENSG00000255016,
MOCS3, CD180, NPRL3, SUGT1P1, WASHC3, DNM1, MIR4294, ANAPC15, RAB33B, FAM187B2P, NOTCH4, ZMYM3, ENSG00000251529, ENSG00000279906, RPS20P23, ZNF550, ENSG00000251188, ENSG00000229455, AL132801.1, GDPD2, AC008115.1, IFI30, CENPH, ECHDC1, ENSG00000235201,
SLC34A2, SYNGR2, AC092336.1, RN7SL344P, CSTPP1, ENSG00000200198, SMIM30, ENSG00000233937, GAPDHP58, MED19, FGF19, GARIN1B, LOC101927702, PAXIP1-DT, AC104123.1, CHD7, KDELR2, CES3, RN7SKP241, MTA2, SDHAF3, ZDHHC4, AC020978.6, ENSG00000248538, SNORD59A,
C1QTNF3-AMACR, ADAMTS7, AC084018.2, ENSG00000279781, POMT1, SSU72, AP2B1, ZNF668, BHLHE41, KRT18P3, LINC02621, YBX1, OSMR, ENSG00000261227, ENSG00000271338, RNU2-11P, ENSG00000231675, SOCS3, BACC1, FSCN2, DLG1-AS1, ALG2, ZDHHC19, AC137579.2, PPP1R3C,
CDKN2D, AC087362.2, LOC124901449, HSPBP1, Z93241.1, KIF18A, KRT18P46, FAM120AOS, ENSG00000176912, MBD6, USP22, SNTG1, LOC100133225, TRIB1, AL360270.3, RAPGEF3, ENSG00000255518, GKAP1, AFAP1L2, EIF2B1, AL137798.1, ARFGEF1, ENSG00000257723, ENSG00000280017, RN7SL841P,
HIRA, TNFRSF1B, IDH3A, ENSG00000258107, AC009093.2, ENSG00000259943, PHGDH, SERPINB7, ENSG00000278332, LRP5, ENSG00000230457, ENSG00000214976, MIR6826, FCSK, ENSG00000230955, ENTPD8, ENSG00000277737, CBFA2T2, DCSTAMP, MEGF9, UBL3, ENSG00000234323, NDUFC1, DPY19L1, RN7SKP15,
LINC02408, RFXANK, ENSG00000267389, TDH-AS1, AC139149.1, CCNA1, ZFP3, VWDE, GNMT, NAGA, ACVRL1, TMEM105, SYPL1, SCAMP4, USP32P1, ENSG00000283179, MYO1C, AL049840.4, RN7SL301P, ENSG00000226636, DNAJB6P5, ENSG00000235489, MRGPRX3, FTX, BX322234.2,
ENSG00000248121, ENSG00000232200, AC103876.1, SPRY4, YTHDF1, AC010451.1, UBE4A, AC009988.1, TRBV6-6, NAT10, ENSG00000248347, C14orf180, ENSG00000214077, C9orf152, ETS2, LRRC58, EIF1AXP2, ENSG00000264488, KCNK10, ADSS1, ALKBH6, WDR26, ENSG00000233213, SACK1E, MECR,
DAD1, PSG9, AC051619.4, MKLN1-AS, AC010273.3, REL, SIRPG, SLC45A2, LINC02128, DCXR, RN7SL845P, AC026124.2, GABRA5, SLC12A4, RN7SKP8, AC009139.1, OXCT1, ZC3H7B, ENSG00000272442, ENSG00000225226, ENSG00000260909, AL133268.2, CDK11B, SSPOP, TDRD5,
MTRF1L, ENSG00000237876, CCDC191, AC103724.3, LOC124905349, ABCG2, OR7E116P, UBE2S, AC013286.1, RN7SL237P, MIR4713HG, IRX5, SEPTIN7P6, CSTF1, HECTD4, RSAD2, ENSG00000255530, SNHG19, MGST1, ENSG00000257060, AC010776.3, FSTL4, ENSG00000223039, LINC01964, NGRNP4,
AL008718.2, KRTAP17-1, CELSR3, SAP130, UBE3C, ZSCAN26, DNAJC19, MIA2, AC009654.1, ENSG00000258694, IFNL4P1, ENSG00000260443, AC005304.3, ATP5F1E, PSTPIP1, SGMS1, H3P30, LOC100419318, ENSG00000214546, MCF2L, NDUFA3, SIPA1L3, ZNF529-AS1, ABHD14A, USPL1,
ENSG00000237347, VLDLR, ZFPL1, RN7SL178P, KLHDC3, LOC124904975, EPB41L4A-DT, PPWD1, FBXO34-AS1, ENSG00000271022, FAM24A, ENSG00000206417, ASXL2, ENSG00000271219, FTH1P10, NPSR1, ENSG00000274293, PIK3C2B, LOC101928525, Z98941.1, HIPK1, SPTBN5, MORN3, PRKCQ-AS1, AC087481.3,
ENSG00000225850, CCDC6, PRAF2, PLEKHM1P1, CMAHP, LINC02304, ENSG00000215146, ENSG00000274396, CBLN2, CCNT1, FAM78A, OR6M2P, H3P1, ST8SIA4, ARHGEF16, DTD1-AS1, IGKV1-5, RNU6-1091P, SRF, RNU6-208P, ENSG00000276302, ONECUT1, RPL7AP62, FBXL13, AC008147.2,
ENSG00000258915, MT1E, CD44, ENSG00000271991, ENSG00000267642, ZNF311, OIP5, LINC02914, ENSG00000283142, ENSG00000187536, PDE4B, SARS1, DGUOK-AS1, LINC02624, LOC101929305, AL390816.2, MYCNOS, LTBP2, LOC100128052, H2AC17, USP28, CCL3, ENSG00000258425, AC138904.3, AC010729.2,
LINC00667, ENSG00000237704, TIMM29, MRPS7, ZNF770, SULT1A1, ENSG00000268582, WDR83, HASPIN, GNAQ, FXR1, FNDC1-AS1, VPS33B-DT, LOC124904686, WNT2B, BCKDK, ENSG00000258159, AC010325.2, TMX2-CTNND1, AXL, ENSG00000270506, KCNE1, MIR1244-3, ZNF670-ZNF695, PEX5L-AS2,
CASP2, SPATA31D2P, SCRN3, CREBBP, ENSG00000237323, GUCD1, PAPOLA, ENSG00000226944, ENSG00000269546, ENSG00000279885, ENSG00000235510, ACVR1, TMEM107, AL022328.1, SLC22A2, ENSG00000228078, EML5, CRLS1, RCOR3, ENSG00000231095, RNU1-124P, TIMM8A, CACTIN, AL132655.2, LOC107984010,
FAM86EP, COG2, LEMD1-DT, SLC37A2, AL121612.1, KREMEN1, ENSG00000239465, ENSG00000276277, SLC18B1, NFYB, PMF1-BGLAP, DDX51, ENSG00000225806, PDHB, AL355490.2, PAGE2B, LOC124904114, ENSG00000259316, POM121L2, ATP5ME, RAB4A, NEU3, PSME4, APLN, ENSG00000248693,
KRTAP22-1, MESD, RTCB, PPP5D1P, NUP58, GRP, U2AF2, AL513164.1, AL844908.1, KDM3B, GSX1, AC012055.2, NENF, MAJIN, RNA5SP67, HNRNPC, ENSG00000279035, TRIM40, PODXL, MIR4421, RN7SL1, NMD3, RN7SL304P, FAM133EP, SLC22A17,
LINC00520, PCBP2, SBSN, SEC16A, C6orf52, SEZ6, AC019131.1, NRBP1, RN7SL223P, ENSG00000258624, ENSG00000234644, ENSG00000278842, TANC2, ENSG00000213232, BAZ2B, SLC16A7, CCDC138, ENSG00000280003, POLR3GL, ZNF385A, PLP1, ENSG00000254572, RPS6KB1, ENSG00000213514, ZNF16,
SNORD118, CGNL1, AC136777.1, AGMO, FXN, RPS19P5, AC010761.6, SLC60A2P1, ENSG00000242640, MET, TRIM35, MROH1, BNIP3P37, AC007663.3, AL049836.2, RFKP6, PRKCA, CCL15, AL356130.1, ENSG00000222210, SMIM1, TMEM106A, ENSG00000279387, RNU6-370P, PRTN3,
PRPSAP2, RNF169, ENSG00000236172, TRBV6-1, ENSG00000233851, SCARB2, LINC02728, CIITA, DAB2, ENSG00000283040, POMZP3, KIF26B-AS1, ESRRB, ENSG00000219928, ENSG00000223398, ENSG00000257657, ASTN2, LINC02714, TIGD3, ENSG00000232553, MX1, SLC28A1, TBC1D22B, LOC107986494, ENSG00000259529,
AC130324.3, NKAP, DYNLRB1, AC017104.3, VWC2L, TMSB10, ENSG00000279803, OAZ2, AC007686.3, RPS25, ZNF18, ENSG00000261691, CDC42BPG, ADAMTSL5, FAM204A, RPL10P15, ENSG00000257666, PLA2G4C, MIR4291, MARS1, ANPEP, ING1, ENSG00000228737, AC103987.2, IQUB,
RN7SKP223, SNORD27, PSORS1C1, CCDC66, NOTCH2, NF1, BBC3, AIFM3, ANKRD16, LMNB1-DT, PRR19, ENSG00000213368, AC037441.2, AC002347.2, NICN1, RN7SL757P, ERCC2, SEMA4D, ENSG00000279044, GNA11, ENSG00000251363, PCBP1-AS1, TRPV3, EVA1CP6, AC009120.2,
COA1, AL590133.1, VRK3, PAXBP1-AS1, TTC31, ENSG00000177855, DDX39B-AS1, DNMT1, ENSG00000227742, AP000317.1, TMEM169, C1orf35, HEATR6, SEC23B, AC008738.1, ENSG00000279123, AC005154.4, SNORA22, TSGA10, ST6GAL2, ENSG00000227072, C9orf47, PI4KAP2, LINC01107, ABHD14B,
PRRT1, ENSG00000240489, LOC105374655, DUTP4, ENSG00000223436, MYL12A, TMPO-AS1, C1QBP, INSIG1-DT, MYBPC1, ENSG00000224220, FAM47E, RN7SKP195, ENSG00000251838, ENSG00000276960, ENSG00000257847, RPS12P20, ZNF581, ENSG00000259826, MROH8, DDX10P2, AL390061.1, SPAG7, ENSG00000267261, BACE2,
SHISA3, LINC02754, SH2B2, AMN1, HCN2, EXOG, ARHGEF3-AS1, SLC5A9, RANBP6, FAM76B, MRPL22, RFC1, FZD3, ENSG00000277553, CFAP54, AC073218.1, GAS1, AC020743.3, ENSG00000273066, CLSTN1, RNU7-26P, RAG2, TFB2M, ENSG00000187172, MRPL27,
TRPC6P5, TNFRSF17, ENSG00000229386, ENSG00000260037, MYL4, GNB2, EYA2-AS1, CDC14B, ENSG00000225979, GEMIN7, SRSF10, NEIL2, C9orf40, SERPINB6, AL450306.1, VDR, CTU2, AC015961.1, DNAJB2, SPTA1, TRAJ44, TRPV2, ENSG00000259621, ENSG00000279450, FOXG1,
ENSG00000217746, ENSG00000261303, FAM131A, LOC643307, SDCBP2, LOC105369885, MTND2P8, ENSG00000224092, ENSG00000279613, ENSG00000224195, ENSG00000279858, LINC01252, CDH24, POLR2J, USP42, MAG, PHLDA2, GHITM, AC100839.2, RPL37P18, MUL1, FBXO36, AC020922.4, ZNF655, TRAV3,
HTT, EMD, SLC4A8, SYT10, CCDC57, CX3CR1, S100A4, NANS, CAPZA1, HLA-F, AP003354.1, AANAT, Z95114.4, GFUS, AATF, LINC01003, ENSG00000280154, PRKAB1-AS1, TMC6, PIGT, S100A14, USP43, ENSG00000278964, UBE2U, SYN3,
OR7E158P, SWI5, ENSG00000255725, CHEK1, SLC35C1, GBP5, HTR3E-AS1, PRSS54, ENSG00000237021, C1QL1, LINC02324, ITGB2, ADGRG6, AMZ2, LINC01778, AC006076.1, CYP17A1-AS1, CALML6, LINC01180, ENSG00000176700, GNA15, SNORA50C, ENSG00000244753, ENSG00000280233, ZNF678,
ENSG00000235128, UBE2D2, ENSG00000204031, PCED1A, TNPO2, ENSG00000263063, ACP5, CDK3, ANKRD19P, TEN1-CDK3, ENSG00000250790, ZNF609, FAM221A, FRMPD4, NALCN-AS1, CCDC148, RNF187, ASIP, PPIAP46, GZMK, PAQR5-DT, AC068295.1, LGR4, ENSG00000279358, ZNF566-AS1,
ENSG00000225832, LILRA4, ENSG00000227363, COX20, MIR548H1, RN7SL341P, IGHVII-53-1, BOD1L2, RFX3, LNCOC1, RPP21, KIAA0040, AK6P2, ADAMTS5, MEGF11, CLN8-AS1, GINS2, CALHM3, P3R3URF, SMPD1, PITPNM2, ENSG00000276586, VIT, ZNF804B, ENSG00000222439,
WNK4, ENSG00000226043, SPTBN1, CXXC4, LOC105374409, AK7, RPL9P28, AKAP6, LOC107985020, LOC100422528, LAMTOR3, RPL13AP, LCE6A, ENSG00000249020, ENSG00000246560, ENSG00000230929, GBA2, RNU6-573P, JMJD8, LOC100533852, ENSG00000282842, FAM149A, TAFA4, PAFAH1B2P2, SPAG5,
LINC01169, ENSG00000251112, SC5D, LINC00629, LINC02583, AC100788.1, ENSG00000270252, ENSG00000279311, ICE2, AP001453.1, TBC1D10B, CRPPA, COX18, MIR4453HG, SMARCAD1-DT, SUSD3, TBC1D29P, SELENOH, CPXM2, PODNL1, MIR595, ENSG00000233109, ADAMTS12, DNAJB5, AC007610.2,
SPTSSB, BCRP2, CFAP100, TBC1D3P5, DPEP1, AC012404.2, ENSG00000276100, SNORD46, HINT2, BRSK2, RPSAP12, ENSG00000233727, ENSG00000259515, ENSG00000259100, ENSG00000283010, LOC105373953, RN7SKP98, THUMPD3-AS1, ENSG00000237137, AC011498.3, ENSG00000236164, RCC2P5, TTC5, GMNC, FGFBP2,
KIF1A, IL31RA, HIST1H3C, HES5, RARRES2, MTCO1P54, AC018552.3, ETV4, LOC124900424, CAPZB, AC074032.1, AP001775.2, SBK1, PDP1, G6PC1, ENSG00000269236, PSG10P, CDADC1, RN7SKP73, MIR1268A, ZNF382, EFHC1, NECTIN2, GALE, ZNF619,
SP110, LAMA2, PGLS, ENSG00000249410, ZNF580, ENSG00000251445, MIR5588, FOXD4, GLT8D1, ENSG00000224647, AGGF1P7, AACSP1, BAIAP2-DT, RN7SKP97, YIPF6, RGS6, RNA5SP101, PNISR, MEX3C, ENSG00000274347, SHROOM3, ENSG00000231976, PLPPR1, AC025271.3, BACE1,
ROR1, RNU6-123P, NIPAL2, AL158071.5, RNF4, ENSG00000253477, ENSG00000250522, LINC00877, AC016877.3, POGZ, VPS11, ACTN4P1, ENSG00000270593, PTCD1, ENSG00000259349, MIR130AHG, ANGPTL2, AC068473.5, SLC30A2, ENSG00000229334, ENSG00000280125, ANKIB1, ACKR2, AC145285.3, H2AC25,
JAKMIP2, HOXA13, NFKB2, AL583839.1, OLFML3, TAT, AC060234.3, NAGPA, ENSG00000224144, CEP83-DT, PDE9A, ENSG00000253100, ENSG00000224967, POR, SEC61G, ENSG00000279336, AC073517.1, AGFG2, RNU5A-3P, STARD9, HSD17B2, HOXA3, CDK5RAP3P1, PGD, RPL10P13,
BICD1-AS1, SORBS1, AC021224.1, PRXL2AP1, LCE3E, SUPT5H, TYK2, IL12B, RABEP1, KIF2A, COXFA4L3, NAALADL2, RNU6-1156P, ENSG00000265460, KPNA4, G3BP2, ZNF599, F12, HOXC-AS2, LINC02762, APTR, ENSG00000232750, CENPN, CEP85, FNTA,
PRTG, DNAJC19P2, LINC02052, SNORD114-30, ENSG00000258793, ENSG00000224671, CFAP206, AL035427.1, SURF1, TRNT1, ENSG00000283355, AC008764.6, RN7SL454P, SDCBP2-AS1, PLEKHG3, AC124067.2, RN7SL430P, ENSG00000248275, RNU6-189P, ENSG00000258082, KCTD12, AFTPH, MIR1293, RGS20, FAT2,
CADM2, SDHAP4, RPL13AP11, RTL9, ENSG00000231154, LCN6, EMX1, STARD13, SMCR8, JUND, ALPK3, A2ML1, IMMP2L, ENTREP1, CLSTN3, ENSG00000220267, KCNE3, DAPK1, MARCHF5, NCAPD3, ENSG00000279532, MDH1, FBXL2, CCDC150, USP2,
LINC01630, LOC105379327, GNGT1, ATXN2L, CYB5A, PRDM9, VPS9D1, AP000640.1, SMARCA4, FAM43B, GSDME, MEIOC, TBC1D1, SKOR1-AS1, TAPT1-AS1, ENSG00000251439, ZNF22-AS1, PABIR3, ENSG00000236115, TRA2B, MORC3, ZNF200, OSBPL5, MCRS1, C1D,
ENSG00000254593, ERP29, AC004147.5, AL513327.1, RMDN3, AC008799.2, XBP1, RN7SKP239, KSR1, RPL23AP75, DEF8, CHMP2B, GPC1, AL096869.3, MIR125B1, ENSG00000228305, LINC02909, ENSG00000267228, PES1P1, ENTPD7, SLC35A5, NEK6, MYO1B-AS1, GM2AP2, PPP2R2C,
FBXO44, TRBV7-6, CEBPZ, HAS2-AS1, MIR199A1, ENSG00000283143, FRG1JP, CACNA1G, LCEP2, TUBA1B, AC009063.1, CDK5, WDR12, LOC107985792, AC087721.1, ENSG00000258734, RTKN2, AC005726.1, IL18, KHSRP, CISD2, ODF2-AS1, MEIG1, AC104461.1, KLHDC8B,
BOLA1, ANKRD13D, GARS1, RNU6-126P, SLC39A3, ENSG00000280158, IL17RD, RALGPS1, RN7SL552P, AP5M1, FXR2, SIK3, STXBP2, SPO11, ENSG00000275419, CHRNA9, ENSG00000267765, UBXN11, CYP39A1, BEND6, ENSG00000279543, ENSG00000235347, UGT2B7, LOC100418768, ATP5MC1,
ENSG00000236894, CYP4F36P, GAREM1, NUDT14, WLS, ENSG00000258959, CDC42SE2, MIR4430, LOC100287148, FAH, MELTF, UNG, ENSG00000253917, CMTM7, MYLK, AC009110.1, DEGS2, AC007491.1, IGHVIII-25-1, ENSG00000263620, MIR4317, UBE2C, PPP1R3D, DEPDC1B, TMOD4
